Organism: Homo sapiens
Source: Enrichr library DisGeNET
Set type: genes associated with a disease
Resource: https://www.disgenet.org

Genes (55):
FGFR1, ARSB, JPH1, DOCK6, AHSG, GDAP1, HTC2, BHLHA9, PRX, TP63, DLX6, HPRT1, WNT10B, IDS, INF2, BRCA2, MPZ, NOTCH1, DLX5, SBF2, NSD2, LBX1, NEFL, SHFM3, RBPJ,
EEC1, MMP2, SEM1, HSD17B4, ITGB6, CTDP1, TBX5, EGR2, DLL4, FGFR3, EOGT, LETM1, PORCN, CKAP4, WNT7A, ARHGAP31, GNPTAB, RPE65, DYNC1I1, NELFA, SHFM5, CDH3, PMP22, TP53, TCTN3,
RANGAP1, MED12, UVRAG, HSPB1, SLC52A2

Gene list: Claw hand
